Gerstmann syndrome
Homo sapiens, Enrichr library Rare Diseases AutoRIF Gene Lists

Set type: genes associated with a disease
Resource: https://amp.pharm.mssm.edu/geneshot/

Genes (69):
L1CAM, REG1A, TNF, VIM, NMS, S100B, CRP, PRNP, ECD, SCN2A, PSEN1, CSK, REN, APP, RIDA, B2M, POLE, KIT, PSD, TG, ANG, KY, LPA, CD4, STAR,
SYNE1, C2, GFAP, CD2, HMOX1, ADAM10, PML, CBLIF, C3, CIC, PPL, SERPINA3, PTER, PGC, AIRE, RPE, PGD, MAPT, GPI, GSS, GSK3B, HDX, CBS, PI15, CDK5,
BAX, PRKN, CST3, MAL, APOE, NSF, RPL19, TOMM40, COIL, MSN, GAPDH, SRC, GRB2, CASP3, PCNA, TREM2, ACTB, ITM2B, GAN
